BCL6B (Homo sapiens): relations recorded in curated interaction databases

BCL6B interacts with BAG4 (IntAct/BioGRID) [PMID 32296183]; BCL6 (IntAct/BioGRID/HPRD) [PMID 9632807, 12659862, 25416956]; CALCOCO2 (IntAct/BioGRID) [PMID 25416956]; CARD10 (IntAct/BioGRID) [PMID 32296183]; CRBN (BioGRID) [PMID 30385546]; FHL5 (IntAct/BioGRID) [PMID 32296183]; GOLGA2 (IntAct/BioGRID) [PMID 25416956]; GOLGA6L9 (IntAct/BioGRID) [PMID 32296183]; HDAC1 (BioGRID) [PMID 12659862]; KRTAP10-1 (BioGRID) [PMID 25416956]; KRTAP10-3 (BioGRID) [PMID 25416956]; KRTAP10-5 (IntAct/BioGRID) [PMID 25416956]; KRTAP10-7 (IntAct/BioGRID) [PMID 25416956]; KRTAP10-8 (IntAct/BioGRID) [PMID 32296183]; KRTAP10-9 (IntAct/BioGRID) [PMID 25416956]; KRTAP12-2 (IntAct/BioGRID) [PMID 32296183]; KRTAP12-3 (IntAct/BioGRID) [PMID 32296183]; KRTAP2-3 (BioGRID) [PMID 32296183]; KRTAP2-4 (IntAct/BioGRID) [PMID 32296183]; MDFI (IntAct/BioGRID) [PMID 32296183]; MID2 (IntAct/BioGRID) [PMID 25416956, 32296183]; NOTCH2NLA (IntAct/BioGRID) [PMID 25416956, 31515488]; PLSCR1 (IntAct/BioGRID) [PMID 25416956]; PRKN (IntAct) [PMID 32814053]; RBPJ (BioGRID) [PMID 22279058].
BCL6B interacts with RBPMS (IntAct/BioGRID) [PMID 25416956]; SIN3A (BioGRID) [PMID 12659862]; SULT4A1 (IntAct/BioGRID) [PMID 26186194, 28514442, 33961781]; TRAF4 (IntAct/BioGRID) [PMID 25416956]; TSGA10 (IntAct/BioGRID) [PMID 25416956]; TUBA3C (BioGRID) [PMID 33961781]; ZBTB7B (IntAct/BioGRID) [PMID 32296183].